polyhydramnios, megalencephaly, and symptomatic epilepsy
Homo sapiens, Alliance of Genome Resources disease annotations

A syndrome characterized by polyhydramnios, distinctive craniofacial features, infantile-onset epilepsy, hypotonia, macrocephaly, and global developmental delay that has material basis in homozygous mutation in the STRADA gene on chromosome 17q23.3.

Identifier: DOID:0070511
Synonyms: PMSE; PMSE syndrome; Pretzel syndrome
Parent terms: is a autosomal recessive disease; is a epilepsy; is a syndrome; is a polyhydramnios; is a Macrocephaly; is a Psychomotor Disorders
Evidence codes: IAGP association of genotype and phenotype

Associated genes (1):
- STRADA (STE20 related adaptor alpha): implicated, IAGP
